Organism: Homo sapiens
Source: Enrichr library Enrichr Users Contributed Lists 2020
Set type: gene lists contributed by users
Resource: https://maayanlab.cloud/Enrichr

Genes (1323):
WDR33, MYO7A, ZNF708, PLEKHN1, SUMF2, FGD6, MUC6, USP17L17, DUSP3, TACC3, GJA8, PCID2, TRAP1, HERC4, PLXNB1, TCHH, USP17L15, PTGER1, KRI1, MDC1, PRDM2, CEP290, PHYKPL, SCO1, SCIN,
NAT9, CTNNA3, UQCC2, MILR1, MS4A2, SEL1L, TUBGCP4, FAHD1, EIF4E2, SMTNL1, TYRO3, CAPNS1, SDR9C7, ALPK3, TMPRSS5, HIVEP3, DNAH7, JMJD7-PLA2G4B, LMF2, MYH2, NAALADL2, TRMU, LSS, IRGQ, KIR2DS2,
ZNF292, LRP1B, CATSPERD, CDHR5, DRD4, CREB3, NEK1, DOCK6, RGS11, DIS3L, KIF2C, RP1, NBEAL2, ADH5, FCRL2, STRAP, PLEKHA5, UAP1, SLC26A5, ENTPD7, PRH1, ARHGAP25, PDLIM5, SPTA1, SMARCA2,
CD248, ACSM1, RAD50, HS3ST2, EAF2, IQGAP2, POM121C, ANO6, TNRC6C, COL9A3, HECTD4, EVA1A, CEP152, USP17L8, SLC35A3, FGD5, IFI30, MYH4, CANT1, RASGEF1C, GPR25, STAMBP, PLXNA4, TICRR, APOH,
KRTAP9-3, GPR173, PMEL, DOK3, TSC2, PCDHB8, DNAJC18, ADCY5, TANGO6, SLC9A2, MAOA, MYO3B, SFI1, GGCX, LRRC14B, BRCA2, MARS2, KRTAP9-4, MAEL, PTPN1, POM121, ARHGEF26, STX4, KIAA1549L, IRGM,
ANP32A, ZNF235, RASSF2, PRKAA2, SC5D, NRAP, TARBP1, FAHD2B, PPP2R2B, NOLC1, ADHFE1, TRIM49D1, TSSC4, ZNF716, BAG3, ANP32CP, ZNF469, CYP4F11, ZNF790, WNK1, ZFP3, SRRD, KDM5B, CCDC73, MICU3,
ZNF365, ANKLE1, TCAIM, RNPEPL1, DLGAP3, ADH1A, SAXO4, CAMTA2, SYNE3, SPTBN5, MNT, KANK1, HERC1, UMPS, ERCC4, PBXIP1, C1QTNF1, CPSF1, ALCAM, SLC7A2, USP45, KCNH7, SALL2, FAHD2A, SPECC1,
NUP188, FAAH, HGD, EP400, RBM19, RTN3, SHISA6, PSMD8, ITGAX, TTLL5, TBC1D31, SACK1D, ZNF48, DAGLB, USP17L22, ATP8B3, KRT83, MADD, ASB4, CHN1, SSU72, MYH7B, PTPDC1, CLIC3, GRIN2A,
KIR3DL2, CPM, FAM178B, SPTLC2, TMEM51, TTC39B, ELL3, SIGLEC10, VTI1B, PLEKHJ1, PKD1L2, SDCBP, DOK5, HYKK, PLEKHG4, ROGDI, KRTAP9-9, PIKFYVE, QTGAL, CLCA4, TMEM259, ZNF696, HCRTR1, ANKRD66, GPRC5B,
AGRN, CDHR3, KIR2DS5, ANXA8, HHIPL1, ALPK2, KBTBD4, ZNF732, ARFGEF2, AHNAK2, MED13, RFX4, RUNX2, AIRE, CCDC60, CLDN23, GRSF1, ZFP28, RHCE, CDC42EP2, PLCZ1, LRRC55, MAZ, TACC1, SYNE2,
USP17L25, ZNF880, CSHL1, SLC5A7, OR9Q1, AGO4, LRRC36, SOBP, ZNF117, CAGE1, SETD1B, USP17L2, TRIM51G, DNAH2, CD163, UNC13A, EFHC1, TMEM232, BSN, PRB4, PRRT2, OXGR1, MANF, IL12RB2, SLC22A4,
SPINK1, HDGFL1, CAMP, CYP2B6, PIEZO1, SFTPB, PCDHB9, PCBP4, FAM47E, CACNA1H, MUC19, CELF1, CEP104, STRN3, ZNF557, ALG6, VSIG10L, OTOG, STAU2, HERC6, THOC5, KCNJ3, PALLD, CEP128, BATF2,
TEP1, POLE3, CST11, NOD2, GLT1D1, MUC17, ANO8, KRTAP9-2, BACH1, FSHR, ARSB, LSR, GBA2, USP17L4, CAPRIN2, POLR1B, GPER1, ABCC1, GH1, AASS, FRMD4B, ATP2B4, NOP58, RADIL, GALNT11,
MSLN, TUBB3, FRMD4A, FAM186A, SLC24A1, URI1, SERPINE3, RPAIN, SCARA3, KLK12, SYNPO2L, TRIM49B, DSC2, RAE1, HNRNPUL2, CNTLN, ARMC5, PRUNE2, FANCA, WNT1, SRCAP, TTC3, HRG, TRPM5, CLRN1,
FGGY, MYO18B, ACTR10, RLF, ZNF90, ANKRD12, USP17L19, TNFAIP3, FNIP1, PPIL4, RAD51AP2, PLEKHA1, BCAS3, CENPC, TOM1L1, C2CD5, THBS4, SORCS1, EGFR, DYNLRB2, CCDC62, CCDC159, STRCP1, SCARF1, OR10G8,
GLTPD2, ABCA8, CLNK, TMEM143, CKLF, STAB2, OR1D5, USP17L24, KIAA1958, TTN, CHRNE, CHRNA5, GPR151, CLSTN1, DDX3X, KLB, GDF1, GRIN2D, LGI4, ADAM8, TCEANC, USP17L29, CDK6, REM1, LAMA3,
SDK1, ADAMTS5, KIR2DP1, KNTC1, PICK1, UNC119, MTG1, NRDE2, SSC5D, GPR17, RRP7BP, RASGRP2, TNPO3, MIMS1, EN1, CDS2, ABCA13, ARFGAP2, USP17L20, TLK2, BTBD6, GPR137, ZNF407, FNTB, EGF,
NCKAP5, OR10G4, USP17L30, A2M, TFPT, OR1D4, USP17L13, TP53BP1, KIR2DS1, LRIG1, UACA, P2RX5, PLCG1, DNHD1, FBXW12, ACRBP, ZNF184, FCHSD2, MBTPS1, GPR179, ANKUB1, USP17L27, PHF11, METTL3, PNPLA7,
RASA2, GPR108, IL6ST, PCDHAC1, GAL3ST3, NKTR, CROCC, MICALL2, USP17L26, BCHE, NUP107, ITGA10, CCNB1IP1, SMCHD1, IL15, ELANE, TMEM132C, TMEM179B, CAPN12, CABIN1, MYOM1, KATNB1, SNX9, ACADVL, SUCLA2,
CAPN7, TMTC2, KIR2DS4, PGRMC2, PTPRQ, SPHK1, RBM20, CAMSAP3, STAP2, EPN2, CIAO1, PDZD8, LPCAT2, OR2A2, OR1D2, DSPP, KIR3DL1, ANXA8L1, RBM43, LDLRAD2, MRPL3, EPS15, SLC6A17, KMT2C, FTO,
METTL9, SSTR1, PEG10, WFDC1, DMBT1, USP17L28, ALMS1, IVL, TYRP1, LEMD3, FLG2, MCHR1, EEA1, OR5AK3P, VWDE, TRMT1L, GAB2, SDHB, MIB1, PIWIL2, OXSR1, CBLL1, TNFRSF10B, MARK2, CABP1,
ERLEC1, CCDC146, CPLX3, PAXBP1, ABCC6, FAM227B, RBFOX1, DIO1, CALCA, FTSJ3, FERMT3, SERPINB6, LARP1B, KIF1B, TTC33, NEO1, HRNR, PCDHA11, PEX1, NMRK1, DDX42, COL6A3, TRIM77, DCC, COMTD1,
CCAR2, COL15A1, EIF2AK1, PLEKHH2, USP17L1, DAXX, EPHA3, WNK4, UGT3A1, TRIM64C, USP17L21, NIF3L1, DNAH14, KIR3DP1, DEDD2, FRAS1, TEX9, DPP8, RHBDD1, ECHDC2, CBL, SETD1A, USP17L3, TRIM64B, TRIM49,
PCSK5, KCNAB3, PKD2L1, RBBP8, FAM227A, KIF6, USP17L5, KIAA0319L, MEGF6, RPH3A, SLC35G4, OR2A5, XKR9, POLR1E, LDLRAP1, CACNA2D2, TMEM18, CRHBP, IPO5, BRSK2, ANGPTL3, SPMAP2, ANKRD26, TPM1, PRH2,
RHD, HECTD1, CALCOCO1, TSR1, SLURP1, TRIO, NR0B2, HES5, APC2, NPHP1, MMP1, USP17L11, ERGIC3, TRAPPC12, RAD9B, ZKSCAN5, DLG2, SH3GLB1, POM121B, EYA4, AKAP13, FANCD2, ABCC4, LIN7A, ACOT11,
PRB2, DMGDH, RTEL1, DNAH1, KIR3DL3, DLEC1, FREM2, UNC5C, MSS51, CDV3, ZNF841, USP36, MED1, SLC43A1, USP4, ATP2A1, MSR1, PAQR4, WDR62, HEMK1, ZNF718, RRP7A, GHR, AGBL4, KDM6B,
BET1L, PDE4C, PRDM7, SLC35G3, APPL1, CLPTM1L, TRIM49D2, PCK2, EVC, SLC35G5, C2CD4C, MASP2, ZSCAN30, RNPC3, IFI35, NEK9, ATP2A2, DNAH9, CBLL2, VAV3, ZDHHC22, SV2C, CDKN2A, ELP4, CREG2,
GALNT15, MRPL52, NRXN2, FBXW8, SMPDL3B, TPTE2, MMEL1, PPIP5K1, TG, PCYOX1, TMEM132B, ADH1B, ANKDD1A, SHMT1, SPAST, HEATR3, KIR2DS3, CTU1, PIGQ, FAM184A, PGLYRP4, COL8A2, KIR2DL4, DLG3, PIWIL1,
MUC2, KIR2DL3, PRDM9, TOPORS, ATP8A2, PEG3, ORAI3, RMND5B, USP17L12, SKIL, RSU1, TRIM49C, SSH1, TNFRSF9, FRAT1, ATG10, ERICH6, SEMA5B, SBSN, MX1, GPR156, PLCD1, CSH1, TSC1, ELN,
NUP210L, LAMB3, ANTXR2, COPA, STK36, PLA2G4B, CDK13, APPL2, SLC1A7, WDPCP, DEK, ILK, ZNF490, WDR72, GFRA1, CYP1B1, SRSF11, FAM47E-STBD1, CTRC, TRANK1, LMTK1, DHRS2, TAS2R39, SLCO1C1, LAMA2,
LTA4H, GAB4, KHDRBS1, NFASC, RIF1, NLRP12, NAT8, NDRG4, KLF4, PDIA2, TIMM21, UQCR10, LEPR, KCNH2, TSPAN8, TWSG1, KRTAP9-6, GPX6, PLEC, CNTRL, NUDT16, ATAD5, USE1, SYVN1, CRLF3,
IMPDH1, CNGA1, SIGLEC11, ZBTB47, SIRPA, NUF2, EXTL2, METTL24, CASS4, ANKZF1, ZNF558, CD70, EFCAB6, TJP1, LRRC8C, HNRNPUL1, NACAD, PHLDA1, AQP9, NF1, CHURC1-FNTB, HCN2, RSRC2, SCAPER, CD101,
SH2D3C, ENAH, LALBA, N4BP2L2, WDR87, DEXI, ADAMTSL2, THEMIS, UCP1, PALB2, ZNF595, EOGT, CSH2, KIR3DS1, CPZ, TRAF6, GPRIN2, CSTB, MUC5B, PRSS12, MGAT1, MAGEC2, CNTN1, FAM124A, FPGT-TNNI3K,
ABLIM3, SACK1B, ZNF354A, ZNF267, QRICH1, CUZD1, DENND1C, NIN, CEP162, PCED1B, CYP4F12, TEAD1, ZNF836, CEP85, PPP1R36, GNA14, USP17L18, TBC1D10A, PMS1, IL17B, ECD, MEP1B, FOXI3, TRIM43, CNNM1,
RASSF9, FAM222B, REPIN1, PCDHGA2, MED22, WEE2, ADH1C, CDH26, KIR2DL5B, CAPN8, UBXN8, SOAT2, KRT16, MMAA, POLK, PSMB10, ABCA4, PKP3, SEC22C, GH2, PDE11A, UQCRB, PDE4B, SWSAP1, REM2,
CHADL, ZNF25, CIZ1, ATP6V0D1, DERA, ATP13A1, CLTC, MKS1, LIG3, EDC4, PSME3, F2, CP, ANO9, TRAK1, DNAI1, CTSE, ATE1, TMEM54, HSPG2, SREBF2, TMEM50B, ZMYND15, HECW2, NMRK2,
SH3PXD2B, OXA1L, TRMT10C, AGMO, GPATCH4, CUBN, KIAA1755, SP4, IL10RA, SUCO, POLG, KIR2DL2, PRKCB, MYOT, RPS27, FHOD3, MUC4, SORCS2, GSAP, CRB1, SERINC4, IFT81, PHKA2, OTOGL, HLTF,
ITGB2, TCF3, OR10J1, EVI5, ZNF878, HYDIN, ZFAND4, HES2, STARD8, NFAT5, SNRNP70, TNFRSF10A, CYFIP1, GIT2, STIL, KIR2DL5A, PAM, MAPK15, NKX6-1, USH2A, C8G, ASTN2, SLC37A3, KLF11, APOF,
SYNM, CYP4F2, LAMC2, PXDC1, SLC22A1, KIR2DL1, RBM15B, CRYGA, NCOR1, HAO2, EDNRB, NOL8, USP48, KDM2B, POLI, CYB5D1, ZDHHC21, TRIM38, ZYX, RGS3, ASIC1, ZNF91, SRI, SLC13A1, POLL,
OR11G2, OR5AK2, SLC25A13, FRYL, PI4KB, SKAP1, CHRNA3, CBY3, JAK2, LRTM3, SEC24B, IRX3, KLHL38, UGT3A2, WRAP53, ENPP7, USP17L7, PLCB1, VWA3A, TM4SF5, MEI4, ADD3, PDCD2L, MTMR14, ESPN,
APBA3, CNTROB, USP17L6P, MLIP, PGS1, GLCCI1, CTDP1, USH1C, PMEPA1, ROS1, ZNF846, TBC1D2B, PRR14L, PMVK, CDCA4, MASP1, ERCC6L2, FEZF2, TMPRSS2, SPATA7, ZNF107, PCSK4, FTSJ1, NCKAP1, SLC35G6,
ZNF208, FAS, TNNI3K, ARHGAP42, PON1, CSPG4, KDM5A, CRELD2, CEP63, CLDN5, HERC2, SNX6, MUC16, SPATA24, TACC2, TRAPPC10, CASP8, SMC5, SLC35A1, HEPHL1, ATAT1, FZD8, PCDHGA3, RPGRIP1, SLC4A5,
ACAT2, MYO3A, COL4A4, ATP6V0A4, PRPF6, ADCY10, HPS5, ZYG11A, TNFRSF10C, SNTB1, MICAL1, PROCR, SNX25, ZNF728, TTC7A, DCAF13, SYNE1, FSIP2, ZFR2, DDX55, SACK1E, CD207, PRMT2, DNMT3A, STAU1,
DST, AFF1, BRD10, KCNJ8, NBAS, PIGZ, WIPI2, TMC5, CCDC40, ZCCHC2, RSF1, BORA, RPL22L1, MYO7B, NRBP1, SPATA18, SI, MTMR10, CKAP4, GDAP1, DYRK1B, TEKT3, ZBED4, NCK2, SF3B3,
NPTXR, MANSC1, RXFP1, PCDHB10, CAPNS2, ERCC2, RPAP3, USP14, NAT8B, AFG3L2, TPTE, GNPAT, LRRC69, EIF2B1, GPN1, RGS17, ZNF99, NPC1, DNAJB2, EVPL, KATNAL2, MLKL, PCDHGA5, TRIM64, FKBP10,
CPA5, APP, COLGALT1, FNDC9, TET2, SLC4A2, RAD9A, PRR11, CEACAM20, OTOP3, AVL9, CCAR1, RB1CC1, FMNL2, CRLS1, ZMYM2, ZNF8, STRC, LRP4, NBEA, SMAD6, KLHL10, EFCC1, RAB6B, TRIM43B,
SH3PXD2A, PDIK1L, TRIM51, SPRED2, TRPM4, PTPRN2, DUS1L, GTF2F1, RSAD1, CD274, CD8A, PASK, UNC13B, NAT14, PDE5A, KLHL26, NPHS1, IZUMO4, SLC7A13, ZNF691, ARRDC1, CNBD2, TBX2, CCDC7, ADAM28,
ATP13A4, KIF5B, SLITRK6, PRB3, STRADA, EPHA4, KRTAP9-8, ZNF428, L1TD1, RFNG, OIP5, PCDHB13, DDX25, ABCD3, PATL1, EBPL, COG8, RPS6KA4, TNFRSF10D, WDR90, DAPK2, LRP12, ILF3, TMEM169, CD300LD,
GOLGA4, TMEM176A, ATIC, LZTR1, ZDBF2, ALDH1B1, CACNB2, UROC1, TIAM2, MX2, TTLL10, HTT, STK31, SLC25A3, RBPMS2, PLA2G15, MS4A15, USP17L10, MCOLN2, ABI3BP, RPS6KC1, KCNJ14, ANK2, ZC3H3, TRPV6,
ANKRD37, SIGLEC16, EXD2, GP2, ZAN, CITED2, PLIN3, CAMKK1, MED25, OR10G9, CTBS, FHL5, DNAI2, SPR, KAT5, FURIN, KLHL18, DHX15, NELFB, CLEC14A, TMEM225, OMG, ITPR2, TBCK, KDELR3,
EIF5B, MYH15, PCDH17, TMEM238, SLC23A3, MPPE1, IQUB, TJAP1, ZMIZ2, CELA3A, LRRK1, DNAAF1, CD109, GPR152, COL6A6, CLDN17, KIF21B, LYPD2, KNDC1, CELA3B, ECT2L, GPR141, MGAT5B, ANO10, PFKFB2,
ATXN2, MYO5B, CNEP1R1, SRP72, SDK2, ARHGAP8, KRTAP9-7, SACS, PEX11G, PPP6R2, PRPSAP2, MESP2, RNF125, MARVELD3, UTRN, ABT1, ZFYVE19, OR4C16, LENG9, KIFC3, PRB1, TSLIG3C, CHD9, GAA, ZBBX,
CCDC54, FMN2, TRIM21, HACL1, CC2D2A, TCP11, ALDH8A1, SRRM2, ZNF726, FDXR, USP40, PELI2, AGL, HPS1, SLC41A3, PTPN14, SPG11, CCDC112, MGAT5, CLIP2, TRIM50, ZNF729, RERE

Gene list: ADHD genelist
